microRNA set: Syndrome
Species: Homo sapiens
Database: miEAA, MNDR precursor

microRNAs (60):
- hsa-mir-200b
- hsa-mir-154
- hsa-mir-138-1
- hsa-mir-224
- hsa-mir-199a-1
- hsa-mir-135b
- hsa-mir-140
- hsa-mir-23b
- hsa-mir-21
- hsa-mir-34b
- hsa-mir-200a
- hsa-let-7g
- hsa-mir-302d
- hsa-mir-19a
- hsa-let-7e
- hsa-mir-141
- hsa-mir-302b
- hsa-mir-183
- hsa-mir-23a
- hsa-mir-302c
- hsa-mir-122
- hsa-let-7b
- hsa-mir-15a
- hsa-mir-29b-1
- hsa-mir-127
- hsa-mir-17
- hsa-mir-24-1
- hsa-mir-137
- hsa-mir-184
- hsa-mir-374a
- hsa-mir-128-1
- hsa-mir-28
- hsa-mir-215
- hsa-mir-302a
- hsa-mir-106a
- hsa-mir-95
- hsa-mir-199b
- hsa-mir-124-1
- hsa-mir-30b
- hsa-mir-34c
- hsa-mir-139
- hsa-mir-182
- hsa-mir-204
- hsa-mir-200c
- hsa-mir-128-2
- hsa-let-7d
- hsa-mir-135a-1
- hsa-mir-211
- hsa-mir-299
- hsa-mir-107
- hsa-mir-27a
- hsa-mir-96
- hsa-mir-325
- hsa-mir-31
- hsa-let-7a-1
- hsa-mir-29a
- hsa-mir-324
- hsa-mir-129-1
- hsa-mir-9-1
- hsa-mir-216a
